zinc ion import into organelle
Canis lupus familiaris, Gene Ontology annotations

The directed import of zinc(2+) from the cytosol, across an organelle membrane, into the organelle.

Identifier: GO:0062111
Parent terms: is a zinc ion transmembrane transport
Child terms with annotated genes: zinc ion import into synaptic vesicle (1); zinc ion import into lysosome (1); zinc ion import into Golgi lumen (3)
Aspect: biological process
Evidence codes: IEA electronic annotation

Genes annotated directly: involved in, IEA (5):
- SLC30A1 (solute carrier family 30 member 1)
- SLC30A10 (solute carrier family 30 member 10)
- SLC30A2 (solute carrier family 30 member 2)
- SLC30A5 (solute carrier family 30 member 5)
- SLC30A8 (solute carrier family 30 member 8)

Further genes annotated to more specific terms (3):
- SLC30A7 (solute carrier family 30 member 7)
- SLC30A6 (solute carrier family 30 member 6)
- SLC30A3 (solute carrier family 30 member 3)
